Organism: Homo sapiens
Source: DSigDB
Evidence: approved drug, PubChem bioassay activity

Targets (2):
- HRH1 (histamine receptor H1)
- ABCB1 (ATP binding cassette subfamily B member 1)

Compound: CLEMASTINE FUMARATE
